Organism: Homo sapiens
Source: TransmiR v3, ChIP-seq

Level 1: binding at a predicted promoter (2):
hsa-mir-8089, hsa-mir-12136

Transcription factor: SALL1 (spalt like transcription factor 1)
